# basal ganglia disease

Organism: Homo sapiens
Source: Harmonizome dataset DISEASES Curated Gene-Disease Association Evidence Scores
Set type: disease
Association: gene-disease associations by integrating evidence from manual literature curation
Measurement: association by literature curation

Genes (31):
- ATP13A2 (ATPase cation transporting 13A2)
- ATP1A3 (ATPase Na+/K+ transporting subunit alpha 3)
- ATP6AP2 (ATPase H+ transporting accessory protein 2)
- ATXN2 (ataxin 2)
- COQ2 (coenzyme Q2, polyprenyltransferase)
- DCTN1 (dynactin subunit 1)
- DNAJC6 (DnaJ heat shock protein family (Hsp40) member C6)
- EIF4G1 (eukaryotic translation initiation factor 4 gamma 1)
- FBXO7 (F-box protein 7)
- GBA1 (glucosylceramidase beta 1)
- GCH1 (GTP cyclohydrolase 1)
- GIGYF2 (GRB10 interacting GYF protein 2)
- GRN (granulin precursor)
- HTRA2 (HtrA serine peptidase 2)
- LRRK2 (leucine rich repeat kinase 2)
- MAPT (microtubule associated protein tau)
- PARK7 (Parkinsonism associated deglycase)
- PINK1 (PTEN induced kinase 1)
- PLA2G6 (phospholipase A2 group VI)
- PRKN (parkin RBR E3 ubiquitin protein ligase)
- PRKRA (protein activator of interferon induced protein kinase EIF2AK2)
- SLC19A3 (solute carrier family 19 member 3)
- SLC6A3 (solute carrier family 6 member 3)
- SNCA (synuclein alpha)
- SNCAIP (synuclein alpha interacting protein)
- SYNJ1 (synaptojanin 1)
- TAF1 (TATA-box binding protein associated factor 1)
- TH (tyrosine hydroxylase)
- TRPM7 (transient receptor potential cation channel subfamily M member 7)
- UCHL1 (ubiquitin C-terminal hydrolase L1)
- VPS35 (VPS35 retromer complex component)
